mmu-miR-703
Mus musculus, Enrichr library miRTarBase 2017

Set type: experimentally supported targets of a microRNA
Resource: http://mirtarbase.mbc.nctu.edu.tw/

Genes (59):
- Arhgap11a (Rho GTPase activating protein 11A)
- Ark2c (arkadia (RNF111) C-terminal like ring finger ubiquitin ligase 2C)
- Asxl2 (ASXL transcriptional regulator 2)
- ATP5J2-PTCD1
- Braf (B-Raf proto-oncogene, serine/threonine kinase)
- Cep97 (centrosomal protein 97)
- Ciao2a (cytosolic iron-sulfur assembly component 2A)
- Cnnm3 (cyclin M3)
- Cnot4 (CCR4-NOT transcription complex, subunit 4)
- Commd8 (COMM domain containing 8)
- Epas1 (endothelial PAS domain protein 1)
- Fa2h (fatty acid 2-hydroxylase)
- Foxj3 (forkhead box J3)
- Git2 (GIT ArfGAP 2)
- Gpr3 (G-protein coupled receptor 3)
- Il1r1 (interleukin 1 receptor, type I)
- Ilkap (integrin-linked kinase-associated serine/threonine phosphatase 2C)
- Kif23 (kinesin family member 23)
- Larp4b (La ribonucleoprotein 4B)
- Mars2 (methionine-tRNA synthetase 2 (mitochondrial))
- Mau2 (MAU2 sister chromatid cohesion factor)
- Mmab (methylmalonic aciduria (cobalamin deficiency) cblB type homolog (human))
- Mnat1 (menage a trois 1)
- Narf (nuclear prelamin A recognition factor)
- Pcnp (PEST proteolytic signal containing nuclear protein)
- Pctp (phosphatidylcholine transfer protein)
- Pde8b (phosphodiesterase 8B)
- Pdxk (pyridoxal (pyridoxine, vitamin B6) kinase)
- Phex (phosphate regulating endopeptidase homolog, X-linked)
- Pitpnm2 (phosphatidylinositol transfer protein, membrane-associated 2)
- Prex2 (phosphatidylinositol-3,4,5-trisphosphate-dependent Rac exchange factor 2)
- Prr18 (proline rich 18)
- Prtg (protogenin)
- Rem1 (rad and gem related GTP binding protein 1)
- Ret (ret proto-oncogene)
- Ric3 (RIC3 acetylcholine receptor chaperone)
- Rpp14 (ribonuclease P 14 subunit)
- Rras2 (RAS oncogene related 2)
- Rsf1 (remodeling and spacing factor 1)
- Sec62 (SEC62 homolog, preprotein translocation)
- Septin8 (septin 8)
- Slc12a2 (solute carrier family 12, member 2)
- Slc25a51 (solute carrier family 25, member 51)
- Slc30a7 (solute carrier family 30 (zinc transporter), member 7)
- Tcf7l2 (transcription factor 7 like 2, T cell specific, HMG box)
- Tctn3 (tectonic family member 3)
- Tlx2 (T cell leukemia, homeobox 2)
- Tmem170b (transmembrane protein 170B)
- Ttc17 (tetratricopeptide repeat domain 17)
- Ttc32 (tetratricopeptide repeat domain 32)
- Usp29 (ubiquitin specific peptidase 29)
- Usp43 (ubiquitin specific peptidase 43)
- Vps26a (VPS26 retromer complex component A)
- Xpnpep3 (X-prolyl aminopeptidase 3, mitochondrial)
- Zbed4 (zinc finger, BED type containing 4)
- Zbtb14 (zinc finger and BTB domain containing 14)
- Zfp106 (zinc finger protein 106)
- ZNF546
- ZNF565
